Structure: transmedullary neuron Tm5Y
Species: Drosophila melanogaster
Database: Alliance of Genome Resources curated wild-type expression
Description: Transmedullary narrow field neuron that terminates in lobula layers 4 and 5 with bleb-type arborizations. It displays fine arborizations in medulla layers M3, M4, M5, M6, M8 and the serpentine layer, and has bleb-type terminals in layers M6 and M8 (Morante and Desplan, 2008; Fischbach and Dittrich, 1989). It differs from transmedullary neuron Tm and transmedullary Y neuron TmY5 in that individuals of a retinotopic set may or may not form branches in the lobula plate (Fischbach and Dittrich, 1989).
Identifier: FBbt:00003831
Synonyms: Tm5f; Tm5Y
Parent terms: is a transmedullary Y neuron; is a narrow field transmedullary neuron

Genes expressed here (2):
- ap (apterous): (adult stage, in situ reporter) PMID:18403201
- DIP-epsilon (Dpr-interacting protein epsilon): (adult stage, in situ reporter) PMID:30467080
